# HHEX (hematopoietically expressed homeobox)

Organism: Homo sapiens
Source: ChEA3 tissue library, fibroblast
Content: genes co-expressed with the factor in samples of this tissue

Co-expressed genes (300):
CARD16 CD9 PSMB1 IGFBP6 LRRC17 PYURF CNBP S100A10 SH3BGRL3 YIF1B CD59 SIX1 TM4SF1 RTL8C PPA1 WNT16 YWHAQ C19orf33 S100A16 PFN2 PSMD14 MPG AP3S1 TIMM23 SPR
DNPH1 ARPC5 ETHE1 KRT10 PSMD10 NICOL1 FST CCDC51 RP11-12L8.2 RAB1A NUDT14 RP11-263F14.3 PSMC4 CLMB CALM2 PRSS23 AC104451.2 EMC6 LAMTOR5 NDUFAB1 DGCR6L CLIC1 METTL27 PSMA1 GSTP1
KDELR3 GNG5 AVPI1 STK17A PDCD6 TMEM230 CCN2 PSMB5 LLNLR-285B5.1 PNMA1 PLK2 ARPC2 FHL3 TPST2 DAP CLPSL2 PDCD5 EMC4 SLC67A1 DPY30 LGALS3 MLNR DCUN1D5 ZNF706 RAP1B
MRPL36 PORCN NCBP2AS2 ARF4 PPP1R14A RBP4 TOMM5 HMGN1P4 CST3 NDUFB8 HOXB6 ATRAID DASS-161H22.6 GTF2A2 FAM32A COMMD7 RAMP1 SCP2 SNRPD2 MRPL22 DNTTIP1 UNC50 PPT2 ARL2 GJB2
S100A6 TMEM9B GTF3C6 CTD-2021K4.1 SNX3 TMEM147 COPS6 GLRX3 PSMA7 LY96 CAVIN3 RTL8A NAA20 PTN HNRNPH2 TFG DOLK ELOVL1 MTRNR2L12 TCN2 SMIM29 RARS1 DCTN6 TMEM205 METTL5
YIF1A HEXB GSTO1 TMEM208 FUCA2 MRPS26 MTX2 GHITM ISCA2 SSBP1 EIF6 SLC38A5 S100A13 GUK1 CDC123 NDUFB10 SDCBP STYXL1 TMEM70 TMEM160 SLC35A1 PRDX5 JTB OCIAD2 ATP6V1G2-DDX39B
PSMC1P1 PSMA6 TBCB FLYWCH2 NDUFA8 ATP5MK LAMTOR2 MRPL55 MYD88 RAB34 RGS19 PCMT1 ATP6AP2 FTSJ1 ANXA5 NOP10 SRP19 EID1 COMMD3 NDUFS8 VPS29 VRK2 OST4 C18orf32 SKP1
FUCA1 SRP14 PSMA3 SFT2D1 PSMA4 NHP2 TMSB4X MRPL27 NDUFC1 TIGAR PPA2 NAPRT MYDGF SLC61A1 ITGB1BP1 PSMD13 METTL26 RHOC TSPAN3 ALG5 SLC38A6 VDAC2 SNRPG LDOC1 ABI3
DCXR COPE UQCRC1 TBC1D2 SLC25A1 PGAP2 PERP TMEM179B CYC1 MIF DGUOK ANAPC13 GON7 NBDY PROCR LYPD1 TMEM141 WDR18 MPV17 CPNE1 PARK7 PSMB3 CHIC2 TSPO GLRX2
TMEM35A RABAC1 MYL6 APOBEC3C S100A3 PEF1 EMP3 NDUFV2 LSM10 ERLEC1 PITPNB LXN LAMTOR3 YWHAZ TSG101 RALA RAB18 CAPZA2 RNASET2 CCDC74A MRPL15 TES ELOF1 GALNS CCDC12
VBP1 CAVIN2 INPP1 MRPS18C STRA13 SDHB METTL23 SRP9 SLC22A16 RP11-411B6.6 SUGCT DDOST SH3BGRL EXOSC4 DPM1 CIAO2B OVCA2 ATP5PB GLMP MRPL34 MRPL18 WNT2 TXNL1 NDUFB3 CCDC112
UBLCP1 RAB2A BSCL2 ADORA2B PRSS3 UCP2 ATP6V1F LINC00674 TIMM22 TCEAL9 UBE2F FCGRT MTERF3 ST6GALNAC5 CHMP6 STRAP VMA22 TRIAP1 NANS NPC2 MRPL9 PFDN1 SYNGR2 TNFSF4 ACTG2
